Organism: Homo sapiens
Source: miEAA, miRWalk Pathways mature

microRNAs (21):
- hsa-let-7a-5p
- hsa-miR-1-3p
- hsa-miR-107
- hsa-miR-122-5p
- hsa-miR-1229-3p
- hsa-miR-124-3p
- hsa-miR-125b-5p
- hsa-miR-1260b
- hsa-miR-155-5p
- hsa-miR-16-5p
- hsa-miR-186-5p
- hsa-miR-193b-3p
- hsa-miR-26b-5p
- hsa-miR-296-3p
- hsa-miR-331-3p
- hsa-miR-342-3p
- hsa-miR-423-3p
- hsa-miR-504-5p
- hsa-miR-615-3p
- hsa-miR-92a-3p
- hsa-miR-940

microRNA set: P02776 Serine glycine biosynthesis
